RARG (retinoic acid receptor gamma)
Homo sapiens, ChEA3 tissue library, osteoblast

Content: genes co-expressed with the factor in samples of this tissue

Co-expressed genes (300):
NFIX, ZMIZ1, VASN, MLLT1, GREM2, ALX3, RXRA, CALHM2, IGFBP4, CIC, FGD1, PDZRN3, CTDSP2, TRPV4, PTN, APLP2, UNC119B, NFATC1, PCDHGC3, KIF7, CAMKK2, BAHCC1, KAZALD1, IRX5, SETD1B,
LDB2, MON1B, MOB3C, PCOLCE, ITGB7, BOC, TMEM200B, ABCC1, BMERB1, TIMP1, SLC9A8, PIGT, LAMA3, SLC35E2B, GTF2IRD1, MIDN, ARHGEF40, RCC1L, CPT1A, SHISAL1, PLPP3, TMEM43, KLF13, METRNL, TMEM119,
TNS2, TMEM100, MDFIC, GALNS, HNRNPUL2-BSCL2, CCDC97, NAB2, STK24, TRERF1, GLI3, CREBBP, ATOH8, SELENON, POU6F1, JMJD8, DENND4B, SKI, ADIRF, ANO8, PRRX2, OLFML3, CTSA, XPNPEP2, SLC7A8, GSTM5,
PBX1, UBTF, SMAD6, PPP1R9B, AHRR, KLF4, CCDC74B, MARVELD1, GPR153, PPARD, ITPK1, BCL3, MRGPRF, PRX, ANKRD29, R3HDM2, ZFP36L2, ATP8B2, GGTLC4P, CRISPLD2, SVIL2P, CNPY4, SH3D19, CYB561, WASF2,
XKR8, LRRC73, EGFR, CNOT12, ENG, LRRC75B, SRCAP, RERE, IL11RA, DAB2IP, NPHP4, ANKRD13B, ID2, PHF2, FAM110B, GSTM4, SLC61A1, ZCCHC24, EYA2, CDC20P1, PODN, TAPBPL, PRRT2, SEPTIN9, FAM20C,
NFIC, DCN, IRX2-DT, AHCYL1, ACE, RTN4RL1, HS6ST1, TNRC18, CCDC92, SH2D4A, MRC2, TEX36, COL6A2, IRX1, IRX2, STAT6, RIPOR1, FHIP2B, OS9, RALGPS2, MUM1, DNAJC14, MMP17, NUCB1, EML3,
TESK1, SCMH1, CXCL12, PCDHGB7, CTDSP1, SAMD4B, GLIS2, SLC29A3, JRK, SFSWAP, TULP3, FOXQ1, PRRX1, LRP3, RPTN, ZNF503, WDR91, FBXL7, KDM2A, CLBA1, CACNA1C, MADD, NGEF, CDK20, GPSM1,
WIPF1, SIK3, FAM120A, BIN3, LMNA, SLC25A43, FAM234A, CRTC3, MTHFSD, PTPN18, PDGFRA, SEMA3B, BCL9L, COL1A1, PABPC4, SLCO3A1, NID1, SCN1B, MXRA8, ZNF521, TTC7A, ARID1B, TIMP2, LAMP1, DCHS1,
SLIT3, EMP1, AC002310.11, LAMB2, SLC27A3, ANKRD65, NFATC4, PRR12, TCF7, CYREN, BRD4, LRP1, DLG5, NLGN3, PRCP, ZNF575, RNF112, FHOD1, PRICKLE3, CYBC1, MTMR9LP, NPRL3, ZDHHC7, ELFN1, ANXA11,
CD81, RAB7B, TNFRSF1A, NUMBL, APPL2, CARM1, B3GNT8, SLC9A9, SLC16A5, SMPD1, CCR7, BACE1, TUB, FASTK, GUSB, RP11-824M15.3, ZFP36L1, PTPN23, EPN2, PPIL2, ATP13A1, WIZ, CCL27, LRRK2, ISM1,
ATN1, SP1, OSR1, RANBP9, SIRT3, CTBP2, GSE1, NUMA1, RP11-157J24.1, IQCE, SDF4, ADAMTS1, INO80, C11orf87, SAMD11, GPR161, RP11-266L9.3, C1S, GDPD5, CD248, C1R, TNRC6C, AXIN2, SCARA3, EP400,
COL6A3, BDKRB2, ATP11A, CTSD, TFAP2E, PHLDB1, HCG4B, SNED1, SYVN1, SGCE, EPHX1, SCML2P2, VWA5A, INSC, C5, POGLUT3, RAB3IL1, DIRAS1, CBX6, MMP2, POM121L9P, TXLNB, SYT11, MC1R, PHETA2
